Organism: Homo sapiens
Source: DSigDB
Evidence: ChEMBL activity

Targets (1):
- SLC6A4 (solute carrier family 6 member 4)

Compound: p-Methylthioamphetamine
